Burkholderia cenocepacia HI2424: curated Gene Ontology annotations
Source: UniProt-GOA
Evidence codes: ISS sequence or structural similarity

L-tryptophan catabolic process (biological process, GO:0006569)
- kynA (Tryptophan 2,3-dioxygenase): involved in, ISS
- kynB (Kynurenine formamidase): involved in, ISS

glycerol metabolic process (biological process, GO:0006071)
- glpK (Glycerol kinase): involved in, ISS

L-tryptophan 2,3-dioxygenase activity (molecular function, GO:0004833)
- kynA: enables, ISS

arylformamidase activity (molecular function, GO:0004061)
- kynB: enables, ISS

glycerol kinase activity (molecular function, GO:0004370)
- glpK: enables, ISS

heme binding (molecular function, GO:0020037)
- kynA: enables, ISS

trans-L-3-hydroxyproline dehydratase activity (molecular function, GO:0050346)
- lhpH (Trans-3-hydroxy-L-proline dehydratase): enables, ISS

transaldolase activity (molecular function, GO:0004801)
- tal (Transaldolase): enables, ISS
